# Neurocytoma

Organism: Homo sapiens
Source: Harmonizome dataset DisGeNET Gene-Disease Associations
Set type: disease
Association: gene-disease associations curated from genetic association studies
Measurement: genetic association by data aggregation from genome-wide association and other genetic association studies

Genes (9):
IDH1, MYCN, NKX2-1, OLIG2, SST, SSTR2, SSTR5, SYP, TTF1

Link: https://www.disgenet.org/browser/0/1/0/C1622510
